# toll-like receptor 4 signaling pathway

Organism: Gallus gallus
Source: Gene Ontology annotations
Aspect: biological process
Evidence codes: IBA biological aspect of ancestor; IEA electronic annotation; ISS sequence or structural similarity

The series of molecular signals initiated by a ligand binding to toll-like receptor 4.

Genes annotated directly (3):
- CD14 (CD14 molecule): involved in, IBA
- PIK3AP1 (phosphoinositide-3-kinase adaptor protein 1): involved in, ISS
- S100A14 (S100 calcium binding protein A14): involved in, IBA

Genes annotated directly: involved in, IEA (4):
A0A8V0XYT6, IRAK2, TNIP3, TRAF6

Genes annotated directly: involved in, IBA; IEA (5):
TIRAP, TLR4, MYD88, LY96, TRIL

Further genes annotated to more specific terms (2):
PRKCE, RAB11FIP2

Identifier: GO:0034142
Synonyms: TLR4 signaling pathway; toll-like receptor 4 signalling pathway
Parent terms: is a cell surface toll-like receptor signaling pathway
Child terms with annotated genes: TIRAP-dependent toll-like receptor 4 signaling pathway (1); TRAM-dependent toll-like receptor 4 signaling pathway (2)
